Organism: Homo sapiens
Source: miEAA, NPInter mature

microRNAs (4):
- hsa-miR-141-3p
- hsa-miR-5195-3p
- hsa-miR-145-3p
- hsa-miR-200a-5p

microRNA set: LINC00645
